face development (GO:0060324)
Danio rerio, FishEnrichr library GO Biological Process GeneRIF Predicted zscore

Set type: genes predicted for the term from their co-expression with genes already linked to it

Genes (81):
gpr151, lama1, pax3a, wnt3a, fgf3, nkx2.7, nop10, efnb2b, cyp2aa9, cers2b, hoxb1a, hes3, hcfc1b, bmp2b, wnt5b, tbx16l, fbl, selenon, smo, cdx4, pes1, zic3, pax3b, alcamb, hspb1,
gar1, sox19a, elavl1a, etv4, ctnnb1, meox1, ripply1, olig4, pard6gb, hoxc9a, utp25, nucleolin, greb1, hdac1, sae1, fscn1a, gli2a, cert1a, crabp2b, cad, apela, bmp7a, myf5, snu13b, mespba,
dld, kri1, cdx1a, actl6a, lamb1a, cdkn1ca, tfap2c, chd7, mdm2, igfbp6b, her8a, dpy30, aplnrb, paics, fzd7a, otx2a, szl, kctd12.1, irx7, tp53, sfrp1a, lft1, znfl1, zic1, sox21a,
snai1a, nolc1, her1, nog1, igf2bp1, dlx3b
